Organism: Homo sapiens
Source: miEAA, GO Annotations indirect mature

microRNAs (81):
hsa-miR-7159-5p, hsa-miR-20b-5p, hsa-miR-6807-3p, hsa-miR-623, hsa-miR-145-5p, hsa-miR-211-5p, hsa-miR-509-3-5p, hsa-miR-3666, hsa-miR-513c-3p, hsa-miR-3613-3p, hsa-miR-651-5p, hsa-miR-106a-5p, hsa-miR-4755-5p, hsa-miR-4295, hsa-miR-513a-3p, hsa-miR-421, hsa-miR-505-3p, hsa-miR-8083, hsa-miR-32-3p, hsa-miR-4759, hsa-miR-616-5p, hsa-miR-6763-3p, hsa-miR-4698, hsa-miR-324-5p, hsa-miR-3938,
hsa-miR-1298-5p, hsa-miR-130a-3p, hsa-miR-6768-3p, hsa-miR-26a-1-3p, hsa-miR-3117-3p, hsa-miR-93-5p, hsa-miR-155-3p, hsa-miR-4435, hsa-miR-4717-5p, hsa-miR-539-5p, hsa-miR-106b-5p, hsa-miR-3169, hsa-miR-1305, hsa-miR-8485, hsa-miR-4418, hsa-miR-200c-3p, hsa-miR-891b, hsa-miR-185-5p, hsa-miR-519b-3p, hsa-miR-8063, hsa-miR-130b-3p, hsa-miR-384, hsa-miR-17-5p, hsa-miR-148b-3p, hsa-miR-20a-5p,
hsa-miR-509-5p, hsa-miR-1-5p, hsa-miR-371b-5p, hsa-miR-6832-3p, hsa-miR-193a-3p, hsa-miR-301a-3p, hsa-miR-526b-3p, hsa-miR-3919, hsa-miR-4793-3p, hsa-miR-3190-5p, hsa-miR-519c-3p, hsa-miR-5193, hsa-miR-485-3p, hsa-miR-193b-3p, hsa-miR-204-5p, hsa-miR-4753-5p, hsa-miR-217-5p, hsa-miR-5006-3p, hsa-miR-429, hsa-miR-373-5p, hsa-miR-7108-3p, hsa-miR-301b-3p, hsa-miR-4758-3p, hsa-miR-539-3p, hsa-miR-3685,
hsa-miR-3606-3p, hsa-miR-200b-3p, hsa-miR-454-3p, hsa-miR-892b, hsa-miR-519a-3p, hsa-miR-519d-3p

microRNA set: myoblast fate commitment (GO:0048625)
